Organism: Homo sapiens
Source: Enrichr library COVID-19 Related Gene Sets 2021
Set type: gene sets from coronavirus studies: infection signatures, host interactors and screen hits
Resource: https://maayanlab.cloud/covid19/

Up-regulated or higher (500):
A2ML1 AADAT ABCA1 ABLIM1 ACOT13 ACTR3C ADAM28 ADCY2 ADGRG1 ADGRL2 ADH1C ADH7 AFG2A AGAP1 AGR2 AIF1 AK4 AKAP14 ALMS1 ANK3 ANKRD33B ANKRD36C ANKRD66 AOPEP APLF
APOBEC3A AQP5 ARFGEF3 ARHGEF12 ARID5B ARL3 ASS1 ATOSA ATOX1 ATP12A AUTS2 BAIAP2L1 BBOF1 BCAS1 BDP1 BEND5 BEND7 BIRC3 BMPR1B BPIFB1 CA8 CCDC30 CCDC7 CCDC74A CCDC80
CCL2 CCL3L1 CCL4L2 CCL8 CCND1 CCNO CD180 CD24 CD300E CDC14B CDK2AP1 CEACAM5 CEACAM6 CEBPD CEP170 CEP295NL CERKL CFAP144 CFAP47 CFAP53 CFH CFTR CGNL1 CHCHD10 CHST9
CKS2 CLCA2 CLCA4 CNN3 CNTD1 CNTN5 COBL COBLL1 COPS9 COX6A1 COX7C CP CRCT1 CRISP3 CRNN CRYM CXCL1 CXCL17 CXCL2 CXCL6 CYBRD1 CYP2F1 CYP2J2 DCDC1 DDAH1
DEPTOR DHRS9 DNALI1 DSG2 DUOX2 DUSP16 DYNLRB2 ECM1 EEF1A1 EFHD1 EGFR EGR1 EHF ELF3 EMP2 ENAH ENKUR ENTPD3 EPCAM ERBB3 ERC1 ESRP1 EVA1C EXPH5 EXT1
EYA1 EYA4 FAM114A1 FAM117B FAM216B FAM229B FBXL13 FBXO36 FDCSP FGF14 FGFR2 FMN1 FMO2 FMO3 FNBP1L FNIP2 FOXP2 FOXQ1 FREM2 FRK FTL FYB1 FZD6 GABRP GADD45A
GALNT3 GALNT5 GAREM1 GASK1B GATAD2B GCNT3 GCNT4 GNGT2 GPRC5A GPX2 GRAMD2B GSTA1 GULP1 HES1 HESX1 HEY1 HLF HOOK1 HOPX HS3ST1 HSPB8 HTN1 HTN3 HTRA1 HUNK
IFI27 IFITM1 IFITM3 IGSF6 IL33 IL5RA INPP4B INSYN2B IQUB ISG20 ITGA10 ITGA2 KCTD1 KIAA1143 KIAA1217 KIAA1671 KIF21A KLF5 KLHDC9 KLK11 KRT15 KRT17 KRT18 KRT19 KRT4
KRT5 KRT7 KRT8 LCN2 LMNTD1 LMO3 LMO7 LRIG3 LRRC18 LSM12 LURAP1L LZTS3 MAL MAL2 MAP3K19 MAP6 MAP7 MAPK10 MARCKS MBNL2 MCF2L MCTP2 MDM2 MECOM MEIS1
METTL23 MIPOL1 MORN5 MPP7 MSMB MT1E MT2A MTRNR2L1 MTRNR2L8 MUC13 MUC15 MUC16 MUC21 MXRA7 MYO10 MYO1B MYO1D MYO5B MYO5C MYRIP MZT2A NBEA NCKAP1 NDRG2 NDUFB2
NEBL NEDD4L NEK10 NFAT5 NFIA NFIB NINJ1 NKX3-1 NME5 NR4A2 NT5DC2 NT5E OLFML2B OMG OSBPL6 OSMR OTUD7B PARD6B PARVA PATJ PAWR PAX9 PBX1 PCLO PCP4L1
PEAK1 PERP PIGR PIP PITX1 PKP4 PLA2G7 PLCB4 PLCE1 PLEKHA5 PLEKHG1 PLEKHS1 PNRC1 POF1B POU5F2 PPIL6 PPL PPP1R14C PRDM1 PRKAA2 PRSS16 PRSS23 PSCA PTEN PTGFR
PTN PTPN13 PTPRZ1 QSER1 RAB25 RAB40B RAI14 RALGPS2 RARB RASEF RASSF6 RBPMS REPS2 RGL1 RGS2 RHOBTB3 RICTOR RIMS1 RNASE7 RND3 RNF152 RPL11 RPL12 RPL13A RPL14
RPL19 RPL21 RPL23 RPL24 RPL27 RPL27A RPL30 RPL31 RPL35A RPL37 RPL37A RPL38 RPL39 RPL41 RPL6 RPL7 RPL7A RPL9 RPLP1 RPLP2 RPS11 RPS12 RPS13 RPS14 RPS15
RPS15A RPS16 RPS18 RPS20 RPS24 RPS25 RPS26 RPS27 RPS27A RPS29 RPS3A RPS7 RPS8 RPSA RPSA2 S100A14 S100A2 S100P SACK1B SAMD12 SATB1 SCEL SCGB3A1 SCIN SDC1
SEMA3A SERPINB11 SERPINB2 SERPINB3 SERPINB5 SETBP1 SGPP2 SH3BGRL2 SH3D19 SH3RF1 SHISA6 SHOC1 SIX1 SIX4 SLC15A2 SLC16A7 SLC16A9 SLC22A23 SLC25A23 SLC25A4 SLC27A2 SLC2A1 SLC40A1 SLC4A4 SLITRK6
SLPI SLX4IP SMIM31 SMPDL3A SNTN SORBS2 SOX2 SPAG16 SPINK5 SPRR1A SPRR1B SPRR2D SPRR3 SPTBN1 SRGAP1 SSBP2 ST6GALNAC1 STARD10 STATH STEAP4 STK33 STOX1 SYBU SYTL2 SYTL5
TAB2 TACC2 TACSTD2 TC2N TCP11L2 TEAD1 TENT5C TET2 TEX26 TFF1 TFF3 TGFB2 THRB TIMM8B TJP1 TM4SF1 TMC5 TMEM232 TMEM71 TMIGD3 TMPRSS11B TMPRSS11D TMPRSS11E TMPRSS2 TMPRSS4
TMT1B TNFSF10 TNS4 TOX3 TP63 TPD52 TPRG1 TPST1 TPT1 TRIM2 TRIM29 TRIM7 TRPS1 TSGA10 TSHZ2 TSPAN6 TSPAN8 TSTD1 TTC22 TTC39A TTC9 UPK1B UQCR10 USF3 USP51
UTRN UTS2 VEPH1 VTCN1 WDR38 WFDC2 YAP1 ZBTB20 ZC3H12D ZC3HAV1L ZEB1 ZEB2 ZFP1 ZNF253 ZNF33B ZNF460 ZNF462 ZNF467 ZNF507 ZNF532 ZNF564 ZNF750 ZNF827 ZNF850 ZNF91

Down-regulated or lower (323):
ABCC3 ABHD2 ACAA1 ACADVL ACER3 ACLY ACSS1 ADA2 ADCY7 ADGRE5 AKAP1 AKT1 ALOX5 ANKRD13D ANKRD52 AP1M1 APH1A APOL1 APOL2 AQP3 ARAP1 ARF3 ARHGAP30 ARHGAP4 ARHGDIA
ARHGEF10L ARID5A ATG16L2 ATG4B ATP10A ATP1A1 ATP6AP1 B3GNT7 BANF1 BAX BSDC1 BST2 C1QA C1QC C2CD2L CAD CD101 CD2BP2 CD37 CD81 CHID1 CIC CLUH CMTM6 CMTR1
COLGALT1 CORO1B CPT1A CPVL CTSD CXCL16 CYB5R3 CYBA CYBC1 DAZAP1 DDB1 DDOST DDRGK1 DDX41 DENND4B DHRS7 DNAJB2 DOK2 DPP7 EDEM2 EFTUD2 EHBP1L1 EIF3B EMC1 EMC10
EMILIN2 EMP3 ENPP4 FBP1 FBXO6 FCGRT FKBP8 FLNA GAA GALNS GANAB GART GGA1 GIGYF1 GLYR1 GNB2 GORASP1 GPAT4 GPD1 GPR107 GRINA GRK2 GRN GSK3A GSN
H6PD HBEGF HCAR2 HDAC6 HGS HK1 HK3 HLA-B HLA-E HS1BP3 IFFO1 IL4R INF2 INPPL1 ITGA5 ITGAL ITGAM ITGAX ITGB1 ITGB2 ITGB5 ITPK1 ITPKB KCNAB2 KCNK6
KHNYN KHSRP KSR1 LAIR1 LDB1 LEMD2 LEPROT LGALS3BP LMAN2 LMNA LRP1 LRP10 LRRC25 LSP1 LTBR MAN1B1 MAN2B1 MAP3K11 MAPK8IP3 MARCO MBD1 MBD6 MGAT1 MICAL1 MIF4GD
MPZL2 MRC1 MVP MYADM MYH9 MYO1G NACC1 NADSYN1 NAGLU NCLN NCSTN NDST1 NFATC2IP NFE2L1 NLRP1 NPTN NRP2 NUCB1 NUMA1 NUP210 OGDH ORAI2 OS9 PARP10 PARVG
PCNX3 PDCD11 PDIA4 PDIA6 PES1 PFKL PGD PHB2 PIEZO1 PIGK PIP5K1C PLA2G15 PLCB2 PLEC PLEKHO2 PLOD1 PNPLA2 PNPLA6 POLG POR PPP1R12C PPP6R1 PPP6R2 PRAM1 PRKCSH
PRNP PROS1 PRPS1 PSD4 PTGER4 PTK2B PTPA PYGB QSOX1 RARA RELT RETREG2 RFX5 RGS12 RHBDD2 RHOB RIC8A RIPOR1 RMDN3 RNASEL RPS6KA1 SCAMP2 SDF4 SEC24C SEL1L
SELENON SF1 SF3B4 SH3BP2 SH3TC1 SHC1 SHKBP1 SIK2 SIN3B SIRPB2 SLAMF8 SLC11A1 SLC12A9 SLC15A3 SLC16A3 SLC1A5 SLC38A10 SLC3A2 SLC44A2 SLC6A6 SLC9A6 SLCO2B1 SMAD7 SMARCD1 SMARCD2
SNRNP70 SNRPB SPATA20 SPI1 SPN SRPRA SRRT SRSF9 STEAP3 STIM1 STMN1 STT3A SUMF2 SYMPK SYNGR2 SYVN1 TAGLN2 TAOK2 TBC1D10B TBC1D10C TBC1D2B TBC1D9B TGFBI TGOLN2 THBS1
TKT TLE5 TM9SF3 TMBIM1 TMBIM6 TMC6 TMC8 TMED9 TMEM109 TMEM127 TMEM184B TMEM273 TMEM94 TNFAIP2 TOLLIP TOMM40 TOR1B TOR3A TRIM28 TRIM65 TRPV2 TSPAN3 TTC14 TUBGCP6 TYK2
TYMP UBB UNC13D UNC50 UNC93B1 UPF1 UQCRC1 URM1 USF1 USP11 USP19 VASH1 VASP VKORC1L1 VPS37C WDR13 XAB2 ZBTB7B ZC3H7B ZDHHC7 ZNF316 ZSWIM8 ZYX

Set: COVID-19 patients BALF
